Organism: Homo sapiens
Source: Gene Ontology annotations
Aspect: cellular component
Evidence codes: IBA biological aspect of ancestor; IDA direct assay; IEA electronic annotation; IPI physical interaction

Genes annotated directly (4):
- NELFA (negative elongation factor complex member A): part of, IDA PMID:12612062; IPI PMID:12612062; IBA
- NELFE (negative elongation factor complex member E): part of, IDA PMID:12612062; IPI PMID:12612062; IEA; IBA
- NELFB (negative elongation factor complex member B): part of, IDA PMID:12612062; IPI PMID:12612062; IBA
- NELFCD (negative elongation factor complex member C/D): part of, IDA PMID:12612062; IPI PMID:12612062; IBA

GO term: NELF complex
A complex of five proteins, designated NELF-A, -B, -C, -D, and -E in human, that can physically associate with RNP polymerase II to induce transcriptional pausing.
Identifier: GO:0032021
Synonyms: negative elongation factor complex
Parent terms: is a transcription elongation factor complex
